Organism: Gallus gallus
Source: Gene Ontology annotations
Aspect: biological process
Evidence codes: IBA biological aspect of ancestor; IEA electronic annotation; ISS sequence or structural similarity

Genes annotated directly (6):
- CHP1 (calcineurin like EF-hand protein 1): involved in, ISS
- RAN (RAN, member RAS oncogene family): involved in, IBA; IEA
- STRADA (STE20-related kinase adaptor alpha): involved in, IBA; IEA; ISS
- STRADB (STE20-related kinase adaptor beta): involved in, IBA; IEA
- XPO4 (exportin 4): involved in, IBA; IEA
- XPO6 (exportin 6): involved in, IEA; IBA

Genes annotated directly: involved in, IEA (8):
A0A8V1A9M9 CALR LOC101748577 NUTF2 PKD1 SFN XPO1 XPO5

Genes annotated directly: involved in, IBA (5):
NUP160 NUP88 RANBP3 RANBP3L XPO7

GO term: protein export from nucleus
The directed movement of a protein from the nucleus into the cytoplasm.
Identifier: GO:0006611
Synonyms: protein export from cell nucleus; protein export out of nucleus; protein transport from nucleus to cytoplasm; protein-nucleus export
Parent terms: is a intracellular protein transport; is a nuclear export
